Organism: Danio rerio
Source: Gene Ontology annotations
Aspect: biological process
Evidence codes: IBA biological aspect of ancestor

Genes annotated directly (1):
- prtfdc1a (phosphoribosyl transferase domain containing 1a): involved in, IBA

GO term: guanine salvage
Any process that generates guanine, 2-amino-6-hydroxypurine, from derivatives of it without de novo synthesis.
Identifier: GO:0006178
Parent terms: is a purine nucleobase salvage; is a guanine biosynthetic process
